regulation of nitric-oxide synthase activity
Homo sapiens, Harmonizome dataset GO Biological Process Annotations 2023

Any process that modulates the activity of the enzyme nitric-oxide synthase. (Gene Ontology, GO_0050999)

Link: http://amigo.geneontology.org/amigo/term/GO_0050999
Set type: biological process
Association: gene-biological process associations from curated gene annotations
Measurement: association by literature curation

Genes (29):
AGTR2, AKT1, APOE, ATP2B4, CAV3, DDAH1, DDAH2, DHFR, EGFR, FCER2, GCH1, GLA, HIF1A, HTR2B, IL1A, IL1B, INS, LEP, NOS1AP, NOSIP, NPR3, NUS1P3, PIK3CB, S100A1, SCARB1,
TERF2, TERT, TNF, ZDHHC21
